# GO0005915 zonula adherens

Organism: Homo sapiens
Source: miEAA, miRWalk GO mature

microRNAs (23):
- hsa-miR-1-3p
- hsa-miR-10b-5p
- hsa-miR-1226-3p
- hsa-miR-124-3p
- hsa-miR-155-5p
- hsa-miR-16-5p
- hsa-miR-186-5p
- hsa-miR-200a-3p
- hsa-miR-214-3p
- hsa-miR-221-3p
- hsa-miR-26b-5p
- hsa-miR-296-3p
- hsa-miR-30a-5p
- hsa-miR-30c-5p
- hsa-miR-320a-3p
- hsa-miR-331-3p
- hsa-miR-335-5p
- hsa-miR-34a-5p
- hsa-miR-532-3p
- hsa-miR-615-3p
- hsa-miR-744-5p
- hsa-miR-769-3p
- hsa-miR-99b-5p
